signal sequence receptor activity
Drosophila melanogaster, Gene Ontology annotations

Binding to a signal sequence, a short stretch of amino acids found in a protein that acts as a signal for its proper localization in the cell.

Identifier: GO:0005048
Parent terms: is a molecular_function
Child terms with annotated genes: peroxisome signal sequence receptor activity (1); endoplasmic reticulum signal sequence receptor activity (3); ER lumen protein retrieval receptor activity (1); mitochondrial signal sequence receptor activity (4)
Aspect: molecular function
Evidence codes: IBA biological aspect of ancestor; ISS sequence or structural similarity; NAS non-traceable author statement

Genes annotated directly (2):
- Sec61alpha (Sec61 alpha subunit): enables, IBA
- Sec24AB (Secretory 24AB): enables, ISS

Complexes and other annotated entities (2):
- SEC61 translocon complex, SEC61G2 variant: enables, NAS PMID:15901661
- SEC61 translocon complex, SEC61G1 variant: enables, NAS PMID:15901661

Further genes annotated to more specific terms (9):
mge, Srp54k, Srp68, Tom20, ttm50, Tom70, Pex7, Srp14, KdelR
